# ZNF451 (zinc finger protein 451)

Organism: Homo sapiens
Source: ChEA3 tissue library, osteoblast
Content: genes co-expressed with the factor in samples of this tissue

Co-expressed genes (300):
TIGD1 RTL1 GPR137C LHFPL5 RP11-453N18.1 POU5F2 ZNF460 RP11-157K17.5 CTB-159G17.4 UHRF2P1 RP1-102G20.4 H4C5 H1-4 RPL36AP48 ANKRD30BL ZNF442 RP11-410C4.2 PLCG2 HLA-Z ELOBP4 ILF2P1 RP4-777G9.1 KLHL11 AC005086.3 TAS2R9
RAB37 H4C6 APLF SMG1P1 RP11-3K24.3 HSBP1P1 KCNJ13 AC000367.1 SMG1P3 H4C4 H4C16 H4C2 RIMBP3C H2BC3 CTD-2008O4.1 RP11-81B10.2 RP11-176H8.1 AP000769.1 AC007327.6 RP11-5N19.3 RP11-277I20.2 HLA-DPB2 PHB1P2 GCSAML AC016549.1
GPR22 DAOA H2AC20 SLC25A47P1 RP11-666A8.11 RP11-272L13.4 STON2 SNRPGP18 H4C3 OMG LINGO3 MARK2P8 H2AC21 RP1-34B20.21 SHOC1 FAM204CP PRR13P1 CHCHD4P5 VNN3P DIP2C-AS1 H1-5 RP11-320P11.1 SLC1A6 MAPK9 NFU1P2
RP13-461N9.2 TRAPPC2P2 AC004076.9 PCDHGB8P RP11-170N16.2 DELEC1 APOBEC4 AC004945.1 RP11-9J18.1 RP11-484L7.2 RPS16P5 AP3B2 MTRNR2L10 DYNAP RP11-384L8.2 ZNF557 H2AC12 ZNF805 BMS1P22 RP11-201O14.1 RBM15 RPS3AP42 TRAJ5 AP000857.2 RP11-317B17.4
CFL1P3 RP11-393I2.2 SPATA31G1 ZNF717 CTB-20D2.1 AC074375.1 SNX2P2 OR3D1P RPS26P5 AC083875.2 OFD1P17 ANKRD36C BLID PCNAP1 MKRN5P NIP7P3 TMEM14EP AC092881.1 RP3-453I5.2 H2AC15 RP11-420B22.2 PPEF2 TBCAP2 RP11-21M7.2 RP11-631M6.3
RP11-454F8.2 RP11-162A12.3 H2AC17 POMK B3GAT1 OR7E13P RP1-27C22.1 CSPG4P11 HMGB1P23 EIF4E2P1 USP3 KRT18P31 ERVFRD-1 GDAP2 AL358113.1 TAS2R30 KIAA0825 POU5F1P5 RP11-108A14.2 H2AC4 RPL18P10 RP11-680L20.1 ATL3 RP11-397P13.6 TCP11L2
KLHL24 RALGAPA1P1 NXNL2 CCDC7 AC093084.1 ZSWIM1 IL7 RP11-532F6.2 H3C10 COX6CP15 MS4A6A RP11-8L18.3 ICA1L RP11-272L13.2 PCCA SUMO2P14 H2BC13 RP11-351O1.4 CTD-2381F24.1 HSPD1P11 LRIG2 OR52D1 H2AC19 OR7E2P H2AC14
ANKRD20A19P RP11-578F21.1 ZNF490 PAPOLG RPL17P17 CTC-527H23.1 MTRNR2L1 ANKRD36B H3C3 BMS1P7 IPO8P1 TBL1XR1 ANGPTL3 TTC34 RP11-673D15.7 RSU1P3 ZNF141 MTRNR2L13 AP004289.2 KATNBL1P2 PTBP2 RP11-226E21.4 RP4-728D4.3 KRT8P44 TRAPPC3L
RP11-1J11.1 EML2 EVI2A RP11-467I20.4 BMP2KL MRPL37P1 NOTCH2NLA PHF3 RP11-307N16.6 RP11-193I22.2 H2AC7 DUTP7 ZBTB20 DNAH7 RP11-124L9.1 RPS4XP5 TOR1AIP2 RP11-1264N5.1 AC003989.4 LIN7C AC096921.2 RP11-2J18.1 LARP4P RP11-613M10.8 ERBIN
COX6CP14 ZNF415P1 ADAM32 IGHV2-5 H2BC4 MTRNR2L8 FMO3 RP11-98J23.1 RP5-916O11.3 GPR18 H2BC15 TNPO1P1 FBXW7 RP11-525G12.1 TNRC6B LRRTM2 CIAO2AP1 ANKRD36 RP11-144O23.22 PSAPL1 H2BC10 SERPINA10 CYP46A1 IGKV1-5 SMIM5
SPATA6L TRPS1 B4GALNT2 RPS20P15 RP11-43D4.2 PLLP ARHGAP15 PIAS2 RP11-430H12.2 CCDC144CP CEP295NL AIMP1P1 TAS2R8 RP11-420K10.1 RP11-19G24.2 ADGB RNF169 ZNF484 GGNBP1 KRT18P12 CACUL1 PRDM5 ZBED6 TSPAN19 CATSPERT
RP11-16E23.4 RPS20P20 RPL21P23 PM20D1 FAM133CP SLCO4C1 RYKP1 CDHR5 RP11-288K12.1 MTRNR2L12 BRWD1 PSMD10P1 RPL9P16 H2AC13 ANAPC10P1 SLC52A3 RP11-505P4.5 RP11-795J1.2 RPL3P6 SRMP2 H3C11 TRIM17 ACSM5 RP11-768G7.1 RP11-767L7.2
